Organism: Homo sapiens
Source: miEAA, GO Annotations indirect mature

microRNAs (56):
hsa-miR-4685-3p hsa-miR-155-5p hsa-miR-377-3p hsa-miR-4268 hsa-miR-548az-5p hsa-miR-3912-3p hsa-miR-9-5p hsa-miR-532-3p hsa-miR-6749-3p hsa-miR-1471 hsa-miR-1292-3p hsa-miR-423-5p hsa-miR-222-3p hsa-miR-297 hsa-miR-148b-3p hsa-miR-4313 hsa-miR-567 hsa-miR-4287 hsa-miR-1229-3p hsa-miR-4279 hsa-miR-4780 hsa-miR-30a-5p hsa-miR-142-3p hsa-miR-4670-3p hsa-miR-188-3p
hsa-miR-4781-3p hsa-miR-6882-3p hsa-miR-324-3p hsa-miR-548t-5p hsa-miR-324-5p hsa-miR-623 hsa-miR-7108-3p hsa-miR-147a hsa-miR-6867-5p hsa-miR-18a-3p hsa-miR-5193 hsa-miR-192-5p hsa-miR-521 hsa-miR-595 hsa-miR-4773 hsa-miR-6887-3p hsa-miR-342-3p hsa-miR-335-5p hsa-miR-98-5p hsa-miR-589-3p hsa-miR-6818-5p hsa-miR-29a-3p hsa-miR-330-3p hsa-miR-1913 hsa-miR-3670
hsa-miR-223-5p hsa-miR-6780b-3p hsa-miR-1-3p hsa-miR-218-5p hsa-let-7b-5p hsa-miR-660-3p

microRNA set: laminin-1 binding (GO:0043237)
